Transcription factor: ZNF728 (zinc finger protein 728)
Species: Homo sapiens
Database: ChEA3 tissue library, cervix
Content: genes co-expressed with the factor in samples of this tissue

Co-expressed genes (300):
AP000343.1, RP11-757G14.3, RPL17P25, TERF1P1, RPS17P13, TERF1P3, AP000641.1, HMGB1P29, RPS23P3, TERF1P4, RP11-310A13.2, CTD-2651B20.2, RP11-696L21.2, RP11-112N19.1, RPL35AP19, RP11-235D19.2, RPS3AP35, AC093166.1, RP11-297B17.2, NRBF2P1, UBE3AP2, ARPC3P2, RP11-478B9.2, RP1-313L4.4, RP11-51L5.2,
RP1-228H13.2, TRGV8, RP11-478H16.1, RP11-7G12.1, RP11-781E19.1, RPL21P12, CHORDC2P, CTD-2370N5.3, RP11-701I24.1, RPL35AP26, RP11-288G3.3, RP11-366M4.1, UBA52P3, AC013429.4, RPS3AP4, FAM120A2P, ASB15, ZNF723, RP11-147K6.1, TRAV27, HNRNPCP8, RPL21P133, RP13-383K5.4, RPL21P17, RP11-543B16.1,
YWHAZP2, RP11-32B5.1, RPL7P12, TLX1, RPLP1P13, RP11-69M1.3, RPL5P5, RP11-864J10.2, RPL10L, HMGB2P1, RP11-395C3.1, RP11-1109M24.13, RP11-333A23.2, RPS8P10, ZNF534, SLC7A13, NDUFB5P1, RP11-80I15.1, RP11-983G14.3, RPL8P2, RPL7AP58, MTATP8P1, CYTL1, NPM1P21, NPM1P12,
HSPD1P5, AC093107.7, RPS15AP1, RPL13P2, RP5-1107A17.2, RP11-311P8.2, CENPCP1, RPL37P23, RPL19P20, RHOXF2, AC007365.4, GPR26, GABRA1, FRG2B, TREX2, COX20P1, TRIM63, PON1, AP1B1P1, ZNF613, SNX29P1, SLC67A1-AS, RP11-729L2.2, RP11-62E14.2, DEGS2,
RP11-39C10.1, HMGN2P6, ZNF559-ZNF177, AC007969.5, RPL34P6, RPL12P16, KRABD1, RPL13AP3, RPL30P5, RP11-120J4.1, RPS6P16, AP000568.2, YWHAZP5, HSPD1P1, RP11-296A18.5, KRT18P59, RPL4P3, CTD-2510F5.6, RP11-52B19.1, WNK3, AC074117.13, ADAM3A, HNRNPA1P35, TPM3P7, FCGR1CP,
AIRE, NECAB2, RPS15P5, C16orf86, OOEP, RP4-641G12.4, RPS15AP25, MYL6P1, RPL7AP11, RPL34P31, CBLN2, RP11-288E14.2, RP11-629B11.4, ADGRE1, RPL5P1, TREM2, THUMPD2, SRRM1P3, MTCO3P21, SHCBP1L, RP11-591L14.1, CLDN16, AC006335.11, RPL9P28, RASSF4,
SPINK2, PPIAL4F, RP11-275F13.3, RP11-163E9.2, RP3-417G15.1, SEPTIN7P7, MTCO1P24, RPL34P21, RPL26P35, RP11-313P13.4, BTN2A3P, RP11-264F23.1, RP11-832N8.1, RNASE1, ACOX3, RPS19P1, TERF1, PTMAP4, RNF111, RPS10P28, RPL21P129, RP11-157L10.1, RP11-389O22.4, RPS24P6, C12orf71,
AF224669.3, TIMM8B, ASPHD2, RPL36AP26, PROCA1, CNTD1, MERTK, RP11-668G10.2, MTND6P4, BAGE2, RBP7, RPL13AP6, IBSP, AC008753.3, PIPSL, ZHX1-C8orf76, RP11-460N11.2, RP11-85G20.1, FRG2, RP11-1072N2.2, GCSAML, MSNP1, AC007383.6, C19orf38, HLA-DQB1,
RPS4XP1, RPL5P8, AC068657.2, RNF25, TERF1P5, FMO1, RNF103-CHMP3, RPL21P66, RP11-690D19.1, ZNF117, RP11-571F15.3, SCG5, RP3-507I15.1, AC009302.2, VENTXP4, RPS7P4, RPL21P71, RP11-229A12.2, DENND1C, TNFRSF17, RNF175, DYNLT2B, RPL26P37, RPL17-C18orf32, RP11-567M21.3,
APH1B, IARS2P1, LPAL2, ST3GAL5, L3MBTL4, RP1-34B20.4, RP11-529H20.3, RPL21P103, RP11-824M15.3, RP11-302I18.1, DRC7, RP11-685B14.1, TRIM62, LRRK2, UBE3D, RPL7AP10, FES, GAB3, RPL35AP35, MT3, NANOGNB, RPS4XP11, DLEU7, RP5-988G15.1, TUBAP2,
SULT1E1, NALF1, RP11-864G5.1, ZNF90P1, RP11-347H15.5, ELMOD2, UBA52P7, RP5-961K14.2, SPI1, NPM1P22, CTD-2248H3.1, ARHGAP10, SLC26A3, CASP1P2, RP11-465N4.2, RP5-867C24.1, RP11-382A20.1, PHAF1, MORN2, IL36R, S1PR2, RP11-1217F2.1, VSTM1, SAXO2, ZNF486,
ZIK1, NACA4P, HLA-DRB5, ZNF816, CFAP68, NLRC4, RPL35P5, TBX4, TCHP, RP5-1174J21.2, AC096664.1, AL023875.1, GABRA2, H3-5, F2RL2, RP11-118H4.1, YWHAEP5, RNF34, AL078584.1, HPN, HRH4, ANAPC11, GS1-21A4.2, AC010677.5, PPP1R7
